Organism: Homo sapiens
Source: Harmonizome dataset GO Biological Process Annotations 2015
Set type: biological process

Genes (34):
- ACTN1 (actinin alpha 1)
- ACTN2 (actinin alpha 2)
- ACTN3 (actinin alpha 3)
- AJUBA (ajuba LIM protein)
- ARHGAP6 (Rho GTPase activating protein 6)
- ARHGEF7 (Rho guanine nucleotide exchange factor 7)
- BCL2 (BCL2 apoptosis regulator)
- CTNNB1 (catenin beta 1)
- CTTN (cortactin)
- DLC1 (DLC1 Rho GTPase activating protein)
- DLG5 (discs large MAGUK scaffold protein 5)
- FERMT2 (FERM domain containing kindlin 2)
- JUP (junction plakoglobin)
- LAMA5 (laminin subunit alpha 5)
- MICALL2 (MICAL like 2)
- PDPK1 (3-phosphoinositide dependent protein kinase 1)
- PIP5K1A (phosphatidylinositol-4-phosphate 5-kinase type 1 alpha)
- PIP5K1C (phosphatidylinositol-4-phosphate 5-kinase type 1 gamma)
- PTK2B (protein tyrosine kinase 2 beta)
- PTPRK (protein tyrosine phosphatase receptor type K)
- PXN (paxillin)
- RAMP2 (receptor activity modifying protein 2)
- RCC2 (regulator of chromosome condensation 2)
- RHOD (ras homolog family member D)
- SMAD7 (SMAD family member 7)
- SORBS1 (sorbin and SH3 domain containing 1)
- TAOK2 (TAO kinase 2)
- TBCD (tubulin folding cofactor D)
- TESK2 (testis associated actin remodelling kinase 2)
- THY1 (Thy-1 cell surface antigen)
- TRIP6 (thyroid hormone receptor interactor 6)
- VCL (vinculin)
- WHAMM (WASP homolog associated with actin, golgi membranes and microtubules)
- ZNF703 (zinc finger protein 703)

Gene list: adherens junction assembly
The aggregation, arrangement and bonding together of a set of components to form an adherens junction. An adherens junction is a cell junction at which the cytoplasmic face of the plasma membrane is attached to actin filaments. (Gene Ontology, GO_0034333)
Link: http://amigo.geneontology.org/amigo/term/GO:0034333
